microRNA set: BMP8A
Species: Homo sapiens
Database: miEAA, miRTarBase mature

microRNAs (37):
hsa-miR-1249-5p, hsa-miR-142-3p, hsa-miR-1827, hsa-miR-1910-3p, hsa-miR-2467-3p, hsa-miR-25-3p, hsa-miR-3165, hsa-miR-32-5p, hsa-miR-3612, hsa-miR-363-3p, hsa-miR-367-3p, hsa-miR-377-5p, hsa-miR-3943, hsa-miR-4257, hsa-miR-4471, hsa-miR-455-3p, hsa-miR-500a-3p, hsa-miR-6079, hsa-miR-6086, hsa-miR-6499-3p, hsa-miR-650, hsa-miR-6511a-5p, hsa-miR-6515-5p, hsa-miR-6516-5p, hsa-miR-671-5p,
hsa-miR-6750-5p, hsa-miR-6797-5p, hsa-miR-6807-5p, hsa-miR-6822-5p, hsa-miR-6828-5p, hsa-miR-6880-5p, hsa-miR-767-5p, hsa-miR-7847-3p, hsa-miR-8059, hsa-miR-8071, hsa-miR-92a-3p, hsa-miR-92b-3p
